GO term: regulation of epidermal growth factor receptor signaling pathway
Species: Xenopus tropicalis
Database: Gene Ontology annotations
Description: Any process that modulates the frequency, rate or extent of epidermal growth factor receptor signaling pathway activity.
Identifier: GO:0042058
Synonyms: regulation of EGF receptor signaling pathway; regulation of EGF receptor signalling pathway; regulation of EGFR signaling pathway
Parent terms: is a regulation of ERBB signaling pathway
Regulates: regulates epidermal growth factor receptor signaling pathway
Child terms with annotated genes: negative regulation of epidermal growth factor receptor signaling pathway (10); positive regulation of epidermal growth factor receptor signaling pathway (7)
Aspect: biological process
Evidence codes: IBA biological aspect of ancestor; IEA electronic annotation

Genes annotated directly (4):
- mvb12a (multivesicular body subunit 12A): involved in, IBA
- ptpn12 (protein tyrosine phosphatase non-receptor type 12): involved in, IBA
- rhbdf1 (rhomboid 5 homolog 1): acts upstream of or within, IEA
- rhbdf2 (rhomboid 5 homolog 2): involved in, IBA

Further genes annotated to more specific terms (17):
- spry3 (sprouty RTK signaling antagonist 3)
- errfi1 (ERBB receptor feedback inhibitor 1)
- zfyve28a (zinc finger FYVE-type containing 28a)
- spry2 (sprouty RTK signaling antagonist 2)
- shkbp1 (SH3KBP1 binding protein 1)
- zgpat (zinc finger, CCCH-type with G-patch domain)
- pde6h (phosphodiesterase 6H)
- hip1r (huntingtin interacting protein 1 related)
- hip1 (huntingtin interacting protein 1)
- LOC100498474 (retinal cone rhodopsin-sensitive cGMP 3",5"-cyclic phosphodiesterase subunit gamma)
- afap1l2 (actin filament associated protein 1 like 2)
- tnk2 (tyrosine kinase, non-receptor, 2)
- LOC100493455
- pde6g (phosphodiesterase 6G)
- spry1 (sprouty RTK signaling antagonist 1)
- cblc (Cbl proto-oncogene C)
- spry4 (sprouty RTK signaling antagonist 4)
